Organism: Rattus norvegicus
Source: Alliance of Genome Resources disease annotations
Evidence codes: IEA electronic annotation

Associated genes (1):
- Klhl7 (kelch-like family member 7): implicated via orthology, IEA based on KLHL7 (Hsa)

Disease: cold-induced sweating syndrome 3
A cold-induced sweating syndrome that has material basis in homozygous mutation in the KLHL7 gene on chromosome 7p15.
Identifier: DOID:0080331
Synonyms: CISS3; Crisponi/cold-induced sweating syndrome 3; PERCHING; PERCHING syndrome
Parent terms: is a cold-induced sweating syndrome
